microRNA set: ORC1
Species: Homo sapiens
Database: miEAA, TransmiR Transcription factors precursor

microRNAs (10):
- hsa-mir-10396a
- hsa-mir-6769a
- hsa-mir-4749
- hsa-mir-3648-2
- hsa-mir-1914
- hsa-mir-6791
- hsa-mir-6766
- hsa-mir-647
- hsa-mir-4651
- hsa-mir-1292
